# zinc ion transport

Organism: Homo sapiens
Source: Harmonizome dataset GO Biological Process Annotations 2025
Set type: biological process
Association: gene-biological process associations from curated gene annotations
Measurement: association by literature curation

The directed movement of zinc (Zn) ions into, out of or within a cell, or between cells, by means of some agent such as a transporter or pore. (Gene Ontology, GO_0006829)

Genes (26):
- SLC39A4 (solute carrier family 39 member 4)
- SLC39A9 (solute carrier family 39 member 9)
- SLC39A8 (solute carrier family 39 member 8)
- SLC39A5 (solute carrier family 39 member 5)
- SLC39A2 (solute carrier family 39 member 2)
- TRPM7 (transient receptor potential cation channel subfamily M member 7)
- TRPM2 (transient receptor potential cation channel subfamily M member 2)
- SLC30A1 (solute carrier family 30 member 1)
- SLC39A10 (solute carrier family 39 member 10)
- TRPM3 (transient receptor potential cation channel subfamily M member 3)
- SLC30A9 (solute carrier family 30 member 9)
- MT3 (metallothionein 3)
- SLC39A1 (solute carrier family 39 member 1)
- SLC30A3 (solute carrier family 30 member 3)
- SLC30A6 (solute carrier family 30 member 6)
- SLC30A2 (solute carrier family 30 member 2)
- SLC39A13 (solute carrier family 39 member 13)
- SLC39A6 (solute carrier family 39 member 6)
- SLC30A4 (solute carrier family 30 member 4)
- SLC39A14 (solute carrier family 39 member 14)
- SLC39A3 (solute carrier family 39 member 3)
- SLC30A8 (solute carrier family 30 member 8)
- SLC30A10 (solute carrier family 30 member 10)
- SLC39A11 (solute carrier family 39 member 11)
- SLC30A5 (solute carrier family 30 member 5)
- SLC39A7 (solute carrier family 39 member 7)

Link: http://amigo.geneontology.org/amigo/term/GO:0006829
